Organism: Homo sapiens
Source: Human Reference Atlas ASCT+B tables
Organ: ureter

Gene markers (3):
- ACTG2 (actin gamma 2, smooth muscle)
- ACTA2 (actin alpha 2, smooth muscle)
- DES (desmin)

Cell type: detrusor smooth muscle cell of ureter, ureter
Located in: ureter detrusor smooth muscle
